Organism: Homo sapiens
Source: Enrichr library DSigDB
Set type: genes related to a drug: targets, kinase assay hits, perturbation signatures and literature links
Resource: http://tanlab.ucdenver.edu/DSigDB/DSigDBv1.0/

Genes (23):
ADRA2A, AKT1, ALDH1A1, ALOX15, APOA1, CASP3, CASR, CBX1, CD40, CSF2, CYP2D6, EGFR, EHMT2, IL1B, MAPK1, MAPK3, MAPK8, MMP1, NTS, PRKCA, SELP, SRC, VCAM1

Gene list: U-73122 CTD 00002498
